Organism: Bos taurus
Source: Gene Ontology annotations
Aspect: molecular function
Evidence codes: IBA biological aspect of ancestor; IEA electronic annotation

Genes annotated directly (3):
- TIRAP (TIR domain containing adaptor protein): enables, IBA; IEA
- TLR10: enables, IBA
- TLR6: enables, IBA; IEA

GO term: Toll-like receptor 2 binding
Binding to a Toll-like 2 protein, a pattern recognition receptor that binds microbial pattern motifs to initiate an innate immune response.
Identifier: GO:0035663
Synonyms: TLR2 binding
Parent terms: is a Toll-like receptor binding
